Organism: Homo sapiens
Source: Enrichr library IDG Drug Targets 2022
Set type: protein targets of a drug or compound
Resource: https://drugcentral.org/

Genes (38):
- HRH2 (histamine receptor H2)
- DRD5 (dopamine receptor D5)
- DRD1 (dopamine receptor D1)
- ADRB1 (adrenoceptor beta 1)
- HTR3A (5-hydroxytryptamine receptor 3A)
- DRD3 (dopamine receptor D3)
- HTR1D (5-hydroxytryptamine receptor 1D)
- HTR1B (5-hydroxytryptamine receptor 1B)
- HTR1A (5-hydroxytryptamine receptor 1A)
- ADRA1B (adrenoceptor alpha 1B)
- CHRM2 (cholinergic receptor muscarinic 2)
- ALOX15 (arachidonate 15-lipoxygenase)
- HTR2A (5-hydroxytryptamine receptor 2A)
- HTR1F (5-hydroxytryptamine receptor 1F)
- ADRA1D (adrenoceptor alpha 1D)
- ADRA1A (adrenoceptor alpha 1A)
- HRH1 (histamine receptor H1)
- DRD2 (dopamine receptor D2)
- HTR6 (5-hydroxytryptamine receptor 6)
- HTR1E (5-hydroxytryptamine receptor 1E)
- CHRM1 (cholinergic receptor muscarinic 1)
- ADRB2 (adrenoceptor beta 2)
- SLC6A2 (solute carrier family 6 member 2)
- HTR2C (5-hydroxytryptamine receptor 2C)
- HTR2B (5-hydroxytryptamine receptor 2B)
- AOX1 (aldehyde oxidase 1)
- CHRM5 (cholinergic receptor muscarinic 5)
- HTR5A (5-hydroxytryptamine receptor 5A)
- HTR7 (5-hydroxytryptamine receptor 7)
- GFER (growth factor, augmenter of liver regeneration)
- ADRA2C (adrenoceptor alpha 2C)
- CHRM3 (cholinergic receptor muscarinic 3)
- SLC6A4 (solute carrier family 6 member 4)
- ADRA2A (adrenoceptor alpha 2A)
- KCNH2 (potassium voltage-gated channel subfamily H member 2)
- ADRA2B (adrenoceptor alpha 2B)
- CHRM4 (cholinergic receptor muscarinic 4)
- DRD4 (dopamine receptor D4)

Gene set: Olanzapine
